Organism: Danio rerio
Source: Alliance of Genome Resources disease annotations
Evidence codes: IEA electronic annotation; TAS traceable author statement

Associated genes (19):
- chata (choline O-acetyltransferase a): implicated, TAS (tk64) PMID:30458023
- chrna1 (cholinergic receptor nicotinic alpha 1 subunit): implicated, TAS (dtbn12) PMID:23045675
- chrna2a (cholinergic receptor nicotinic alpha 2a subunit): implicated via orthology, IEA based on unc-63 (Cel)
- chrna4b (cholinergic receptor, nicotinic, alpha 4b): implicated via orthology, IEA based on unc-63 (Cel)
- chrna5 (cholinergic receptor, nicotinic, alpha 5): implicated via orthology, IEA based on unc-63 (Cel)
- chrnb3a (cholinergic receptor nicotinic beta 3 subunit a): implicated via orthology, IEA based on unc-63 (Cel)
- chrnb3b (cholinergic receptor nicotinic beta 3 subunit b): implicated via orthology, IEA based on unc-63 (Cel)
- chrnd (cholinergic receptor nicotinic delta subunit): implicated via orthology, IEA based on unc-63 (Cel)
- myo9aa (myosin IXAa): implicated via orthology, IEA based on MYO9A (Hsa)
- myo9ab (myosin IXAb): implicated via orthology, IEA based on MYO9A (Hsa)
- slc25a1a (solute carrier family 25 member 1a): implicated via orthology, IEA based on SLC25A1 (Hsa)
- slc25a1b (slc25a1 solute carrier family 25 member 1b): implicated via orthology, IEA based on SLC25A1 (Hsa)
- syt1a (synaptotagmin Ia): implicated via orthology, IEA based on Syt1 (Dme)
- syt1b (synaptotagmin Ib): implicated via orthology, IEA based on Syt1 (Dme)
- syt2a (synaptotagmin IIa): implicated via orthology, IEA based on SYT2 (Hsa), Syt1 (Dme)
- syt5a (synaptotagmin Va): implicated via orthology, IEA based on Syt1 (Dme)
- syt8 (synaptotagmin VIII): implicated via orthology, IEA based on Syt1 (Dme)
- vamp1a (vesicle associated membrane protein 1a): implicated via orthology, IEA based on VAMP1 (Hsa)
- vamp1b (vesicle associated membrane protein 1b): implicated via orthology, IEA based on VAMP1 (Hsa)

Further genes annotated to more specific terms (28):
agrn alg14 alg2 cast chatb chrnb1 chrnb1l chrne cntn1a cntn1b col13a1 colq dok7a dok7b dpagt1 gfpt1 lrp4 musk prepl rapsn scn4aa scn4ab slc18a3a slc18a3b slc5a7a
snap25a snap25b wu:fc38h03

Disease: congenital myasthenic syndrome
A neuromuscular junction disease that is characterized by weakness and easy fatiguability resulting from a genetic defect at the junction where the nerve stimulates muscle activity that result in muscle weakness and may affect nerve cells (presynaptic), muscle cells (postsynaptic) or the space between nerve and muscle cells (synaptic).
Identifier: DOID:3635
Synonyms: congenital myasthenia; congenital myasthenia gravi; congenital myasthenia gravis; congenital myasthenic syndrome, dominant/recessive; congenital myasthenic syndromes; congenital slow-channel myasthenic syndrome
Parent terms: is a physical disorder; is a neuromuscular junction disease
Child terms with annotated genes: Compton-North congenital myopathy (2); congenital myasthenic syndrome 22 (1); congenital myasthenic syndrome 8 (1); congenital myasthenic syndrome 15 (1); congenital myasthenic syndrome 7 (5); congenital myasthenic syndrome 12 (1); congenital myasthenic syndrome 20 (1); congenital myasthenic syndrome 1A (2); congenital myasthenic syndrome 3C (1); congenital myasthenic syndrome 3B (1); congenital myasthenic syndrome 3A (1); congenital myasthenic syndrome 5 (2); congenital myasthenic syndrome 10 (2); congenital myasthenic syndrome 14 (1); congenital myasthenic syndrome 9 (1); congenital myasthenic syndrome 6 (2); congenital myasthenic syndrome 21 (2); congenital myasthenic syndrome 19 (1); congenital myasthenic syndrome 17 (1); congenital myasthenic syndrome 11 (1); congenital myasthenic syndrome 13 (1); congenital myasthenic syndrome 2C (2); congenital myasthenic syndrome 2A (2); congenital myasthenic syndrome 16 (2); developmental and epileptic encephalopathy 117 (2); Congenital Myasthenic Syndrome, Fast-Channel (3); Congenital Myasthenic Syndrome, with Facial Dysmorphism, associated with Acetylcholine Receptor Deficiency (3); congenital myasthenic syndrome 4 (1)
